Relations of Homo sapiens CARD14 in curated interaction databases, through Pathway Commons

CARD14 interacts with BCL10 (BIND/BioGRID/HPRD) [PMID 11278692, 27071417]; HECW2 (BioGRID) [PMID 24163370]; HULC (BioGRID) [PMID 32572027]; MALT1 (BioGRID) [PMID 27071417, 27113748]; MAP3K1 (BioGRID) [PMID 25260751]; PCGF1 (BioGRID) [PMID 26687479]; PLK1 (BioGRID) [PMID 25659891]; PPME1 (BioGRID) [PMID 26499835]; PRPF31 (IntAct/BioGRID) [PMID 32296183]; RNF7 (BioGRID) [PMID 29194363]; TRIP13 (IntAct/BioGRID/HPRD) [PMID 16189514]; UBA1 (IntAct) [PMID 25260751]; UBAC1 (BioGRID) [PMID 33316896]; UBE2N (IntAct) [PMID 25260751]; UBE2V1 (IntAct) [PMID 25260751]; ZNF471 (BioGRID) [PMID 25416956]; ZNF648 (IntAct/BioGRID) [PMID 32296183].